# Hydrochloric Acid

Organism: Homo sapiens
Source: Harmonizome dataset CTD Gene-Chemical Interactions
Set type: chemical
Association: gene-chemical associations by manual literature curation
Measurement: association by literature curation

Genes (51):
ALB, AQP4, CALCA, CASP3, CAT, CCL2, CCL4, CDKN1B, CHRM3, CXCL1, CXCL2, CXCL8, EDN1, EGFR, FOS, GLS, GLUL, HMOX1, HSF1, HSPA1A, HSPA1B, IL1B, IL5, IL6, KCNA4,
MIF, MMP1, MPO, NFE2L2, NOS2, NOS3, NOX1, PGA5, PKD2, PTGS2, PTH, RHBG, RHCG, RUNX2, SERPINE1, SFTPD, SLC9A4, SP7, SST, SSTR2, TAC1, TACR1, TACR3, TGFA, TNF,
TRPV1

Link: http://ctdbase.org/detail.go?type=chem&acc=D006851
